# negative regulation of pinocytosis

Organism: Sus scrofa
Source: Gene Ontology annotations
Aspect: biological process
Evidence codes: IEA electronic annotation

Any process that stops, prevents, or reduces the frequency, rate or extent of pinocytosis. Pinocytosis is the process in which cells take in liquid material from their external environment; literally 'cell drinking'. Liquid is enclosed in vesicles, formed by invagination of the plasma membrane. These vesicles then move into the cell and pass their contents to endosomes.

Genes annotated directly (3):
- NR1H2 (nuclear receptor subfamily 1 group H member 2): involved in, IEA
- NR1H3 (nuclear receptor subfamily 1 group H member 3): involved in, IEA
- PROM2 (prominin 2): involved in, IEA

Identifier: GO:0048550
Synonyms: down regulation of pinocytosis; down-regulation of pinocytosis; downregulation of pinocytosis
Parent terms: is a negative regulation of endocytosis; is a regulation of pinocytosis
Regulates: negatively regulates pinocytosis
